ZNF606 (zinc finger protein 606)
Homo sapiens, ChEA3 tissue library, endocrine glands

Content: genes co-expressed with the factor in samples of this tissue

Co-expressed genes (300):
CYB5R4 NCMAP SERPINA10 PDE6A ZFP14 KCNB1 ANGEL2 ZNF670-ZNF695 SPG11 HYDIN VWA2 ACP6 ZFP62 DENND2A RP11-544A12.5 MAN1A2 ITK RABL2B RNF207 DYNC2H1 GRHL2 ZNF471 CUBN GOLGB1 DNAJC18
DNAH7 LYRM9 LDHAL6A NPM1P34 RP11-484L7.2 RHBDD1 DENND6A ZNF514 ZNF532 AC092933.4 CCDC144BP GTF2I FAIM RP11-294O2.1 PRPSAP1 SMIM11 MAGI3 FOCAD CCDC125 SPNS2 RP11-1264N5.1 EPB41L4A ATP9B ALOX15 ARHGEF28
HSPE1P10 TSGA10 TAOK3 ZNF10 IFT81 ZNF879 DIPK2B RPS12P26 PBX1 ACSS1 RUFY3 HERPUD2 ZNF33B TTC3 HHIPL1 UBAP1L TSPAN6 TMEM80 ZNF826P ITIH5 ZBP1 RP1-228H13.1 HPS4 LNX1 GAPDHP62
GALNT9 KRABD2 MTHFR RBSN RP4-803A2.1 ENOSF1 SIRPB2 RBMS2 BMPR1A KMT5B PHACTR3 ERVW-1 DNAJC16 AKIP1 EPPIN EEF1GP7 WDR41 RBM47 ZNF397 SMAD9 TRDMT1 SLC30A2 PREX2 LTO1 PAQR7
BPTF HEMK2 RP4-701O16.5 TARBP1 KCNV1 STIM2 MAS1 SPAG16 ATMIN SNX19 MTR BBIP1 RP11-515E23.1 CFAP263 FOXO1 NMNAT1P1 EIF4G3 POU5F2 MYO5C DCDC1 CBR4 FRMPD1 TCTN1 MTCO2P2 RP11-111F16.2
PTGES3L GLIPR1L2 ZSCAN5A CFLAR GCC2 SPTLC3 TMPRSS7 SLC6A4 KIRREL3 LRIG3 SLC30A6 CCT8P1 EFHC1 UGGT2 NHSL2 RP11-9D8.1 NCOR1 FARP1 CTF1 ALPK1 SPATA31C1 NDNF ST13P15 AMY2B GATAD1
CA1 CAMKK1 CA6 RP11-613F7.1 ZNF676 CUL9 RP11-317B17.4 COX4I1P2 ZDHHC15 NOPCHAP1 TSPAN10 SHISAL2A MTHFD2P2 DAOA RP5-961K14.2 RP11-726G1.1 FAM47B CPLANE1 ZNF814 PEX16 RP11-797H7.1 HSPB2 CYP51A1P1 PLEKHH1 ARF1P2
SLC7A10 IRGM H3P36 LLPH NHLRC3 RALGAPA2 DYNC1I2 HSPB2-C11orf52 MLLT10 ARID1B C2orf68 UBE2F-SCLY CTD-2553L13.7 ARID2 ZNF772 WNT9B SH3BGRL2 EIF4EBP2 TRIM2 TMED8 WDR33 PPFIBP1 N4BP2L2 TCF7L2 EEF1GP3
PATJ SNCAIP CHD6 INO80C NPM1P18 RP11-403I13.10 FBXO15 GOLGA6L1 HYDIN2 UTRN MAGI1 ZNF366 ADGRF2P BLTP1 RP11-57C19.2 STK33 POU6F1 ZNF114 POLI REXO1L1P TOGARAM1 FAN1 STMN3 NBPF3 AC124312.1
ZZEF1 N4BP2 VWDE CHCHD10 PRND WHAMMP2 SPP2 DOCK1 TPK1 TSHR JTB TRMT9B ZDHHC21 CEP128 RAD51D MDM4 NKTR PRKCQ SLC30A3 CFAP20DC RP3-403A15.5 PSMG4 SCTR NEBL AC104058.1
KDR SH2D3C ZNF84 EZH1 RNF170 FZD3 TMEM229B TMEM212 ZNF605 RASA2 QNG1 RP11-114N19.5 LRBA THADA KHNYN DNM1P47 SENP6 APH1B MTRFR NTRK2 LRRC28 RP11-848G14.5 FLRT2 C9orf72 FAM120B
CYP2R1 TACC1 DMAC2L ADAM32 FCRL5 TMC7 MKRN5P PRMT7 ESYT3 RAB37 SNX14 SETD4 IGF1R SYCP1 BCL2 VPS52 SSBP2 FOLH1 ZFX SCN3B VPS13D NT5C2 GTF2IRD2B PRSS27 CCDC187
